microRNA set: Arhgap32
Species: Mus musculus
Database: miEAA, miRTarBase mature

microRNAs (3):
mmu-miR-132-3p, mmu-miR-3076-5p, mmu-miR-466i-3p
